# Pibenzimol

Organism: Homo sapiens
Source: DSigDB
Evidence: ChEMBL activity

Targets (1):
- HSD17B10 (hydroxysteroid 17-beta dehydrogenase 10): Potency 3162.3 nM
